MicroRNA non-coding host genes (MIR#HG)
Homo sapiens, HGNC gene groups

Long non-coding RNA genes that contain a microRNA gene in either an intron or an exon on the same strand are assigned the format [microRNA gene symbol]HG e.g. MIR22HG for 'MIR22 host gene'.

Identifier: HGNC group 1688
Parent terms: subgroup of MicroRNA host genes; subgroup of Long non-coding RNAs

Members (101):
- MIR3660HG (MIR3660 host gene)
- MIR5689HG (MIR5689 host gene)
- MIRLET7BHG (MIRLET7B and MIRLET7A3 host gene)
- MIR4435-2HG (MIR4435-2 host gene)
- MIR4500HG (MIR4500 host gene)
- MIR34BHG (MIR34B and MIR34C host gene)
- MIR4422HG (MIR4422 host gene)
- MIR3150BHG (MIR3150B host gene)
- MIR3976HG (MIR3976 host gene)
- MIR217HG (MIR217 host gene)
- MIR1-1HG (MIR1-1 host gene)
- MIR4432HG (MIR4432 host gene)
- MIR9-1HG (MIR9-1 host gene)
- MIR219A2HG (MIR219A2 host gene)
- MIR550A3HG (MIR550A3 host gene)
- MIR4280HG (MIR4280 host gene)
- MIR3659HG (MIR3659 host gene)
- MIR497HG (mir-497-195 cluster host gene)
- MIR302CHG (miR-302/367 cluster host gene)
- MIR194-2HG (MIR194-2 host gene)
- MIR100HG (mir-100-let-7a-2-mir-125b-1 cluster host gene)
- MIR548BAHG (MIR548BA host gene)
- MIR210HG (MIR210 host gene)
- MIR1302-9HG (MIR1302-9 host gene)
- MIR1302-2HG (MIR1302-2 host gene)
- MIR4733HG (MIR4733 host gene)
- MEG3 (maternally expressed 3)
- MIR137HG (MIR137 host gene)
- MIR3677HG (MIR3677 and MIR940 host gene)
- MIR223HG (MIR223 host gene)
- MIR181A1HG (MIR181A1 host gene)
- MIRLET7IHG (MIRLET7I host gene)
- MIR600HG (MIR600 host gene)
- MIR9-2HG (MIR9-2 host gene)
- MIR646HG (MIR646 host gene)
- MIR122HG (MIR122 host gene)
- MIR2117HG (MIR2117 host gene)
- MIR29B2CHG (MIR29B2 and MIR29C host gene)
- H19 (H19 imprinted maternally expressed transcript)
- MIRLET7A1HG (miRlet-7a-1/let-7f-1/let-7d cluster host gene)
- MIR23AHG (miR-23a/27a/24-2 cluster host gene)
- MIR670HG (MIR670 host gene)
- MIR548A1HG (MIR548A1 host gene)
- MEG8 (maternally expressed 8, small nucleolar RNA host gene)
- MIR3147HG (MIR3147 host gene)
- MIR3663HG (MIR3663 host gene)
- MIR22HG (MIR22 host gene)
- MIR3667HG (MIR3667 host gene)
- MIR381HG (MIR381 host gene)
- LINC-PINT (long independently transcribed non-coding RNA, p53 induced transcript)
- MIR4527HG (MIR4527 host gene)
- MIR1915HG (MIR1915 host gene)
- MIR133A1HG (MIR133A1 host gene)
- MIR4277HG (MIR4277 host gene)
- MIR124-1HG (MIR124-1 host gene)
- MIR205HG (MIR205 host gene)
- MIR155HG (MIR155 host gene)
- MIR493HG (MIR493 cluster host gene)
- MIR3171HG (MIR3171 host gene)
- NEAT1 (nuclear paraspeckle assembly transcript 1)
- MIR3681HG (MIR3681 host gene)
- MIR924HG (MIR924 host gene)
- MIR124-2HG (MIR124-2 host gene)
- MIR762HG (MIR762 host gene)
- MIR34AHG (MIR34A host gene)
- MIR570HG (MIR570 host gene)
- MIR181A2HG (MIR181A2 host gene)
- MIR30DHG (MIR30D and MIR30B host gene)
- MIR193BHG (MIR193b-365a host gene)
- MIR9-3HG (MIR9-3 host gene)
- MIR3945HG (MIR3945 host gene)
- MIR548XHG (MIR548X host gene)
- MIR106AHG (miR-106a-363 cluster host gene)
- MIR378D2HG (MIR378D2 host gene)
- MIR2052HG (MIR2052 host gene)
- MIR130AHG (MIR130A host gene)
- MIR663AHG (MIR663A host gene)
- MIR3142HG (MIR3142 host gene)
- MIR200CHG (MIR200C and MIR141 host gene)
- MIR99AHG (mir-99a-let-7c cluster host gene)
- MIR4453HG (MIR4453 host gene)
- MIR7-3HG (MIR7-3 host gene)
- DANCR (differentiation antagonizing non-protein coding RNA)
- MIR222HG (miR222/221 cluster host gene)
- PVT1 (Pvt1 oncogene)
- MIR3936HG (MIR3936 host gene)
- MIR4300HG (MIR4300 host gene)
- MIR4307HG (MIR4307 host gene)
- MIR365BHG (MIR365B and MIR4725 host gene)
- CARMN (cardiac mesoderm enhancer-associated non-coding RNA)
- MIR4713HG (MIR4713 host gene)
- MIR17HG (miR-17-92a-1 cluster host gene)
- MIR503HG (MIR503 host gene)
- MIR200BHG (MIR200B, MIR200A and MIR429 host gene)
- MIR202HG (MIR202 host gene)
- MIR4290HG (MIR4290 host gene)
- MIR31HG (MIR31 host gene)
- MIR2113HG (MIR2113 host gene)
- MIR325HG (MIR325 host gene)
- MIR142HG (MIR142 host gene)
- MIR4458HG (MIR4458 host gene)
